FOXN1 (Homo sapiens): relations recorded in MSigDB transcription factor motif sets

FOXN1 controls expression of ACO2; ADRA2C; AKIRIN2; ALK; AMD1; ANGPTL5; ANKH; ANKRD13B; ANKRD17; ANKS1B; ARFGEF1; ARHGAP36; ARID4B; ARIH1; ARMC8; ARPC5; ATG16L1; AZIN1; BANP; BBS5; BDNF; BHLHE40; BTRC; CALM2; CAMK4.
FOXN1 controls expression of CAPN12; CCAR1; CCDC140; CCPG1; CDC14B; CDC26; CDC42SE1; CEP164; CHST11; CNOT11; COL4A5; COL4A6; COPS2; CRYL1; CSDE1; CTCF; CXADR; DBF4; DDX17; DDX5; DHX30; DLG5; DLL4; DNAH9; DNAJB4.
FOXN1 controls expression of DOLK; DUSP14; EAF1; EBF1; EFNB1; EGR3; EIF4A1; ELAVL3; ELOVL6; EML2; ERLIN1; ERLIN2; ESRRG; EXTL2; FAM174A; FAP; FIZ1; FMC1; FOXA1; FOXO4; FOXP2; FSTL5; GALK2; GGPS1; GJC1.
FOXN1 controls expression of GPR173; GREB1L; GRIA3; GRIN2B; GSKIP; H2AZ1; H3-3B; HAPLN1; HAUS4; HDAC4; HERC1; HEXIM1; HNRNPH3; HOXA3; HOXA7; HOXA9; HOXB8; HOXB9; HOXC11; HOXC6; HPCAL1; HSP90B1; HSPA14; HSPD1; HSPE1.
FOXN1 controls expression of HTN1; HYDIN; ICA1; ID2; INSM1; IRX5; JADE2; JAG1; JARID2; JPH2; JUN; JUNB; JUP; KCNS3; KCTD4; KIAA0825; KLF2; KLHL13; KTN1; LAMTOR1; LAPTM4A; LEF1; LMO3; LRP1B; MACO1.
FOXN1 controls expression of MBNL1; METTL6; MIB1; MIDEAS; MLLT11; MRPL12; MTMR4; MYH13; MYH2; MYO1E; NAT8L; NDOR1; NEUROG3; NF1; NFKB2; NIN; NKX2-2; NMNAT2; NOLC1; NPR3; NR2E1; NRG1; NRK; NSF; NUDT10.
FOXN1 controls expression of NUDT11; NUDT21; ONECUT1; OPHN1; OTUD5; PAPPA; PAX3; PCDH7; PCDHGA2; PCGF1; PFN2; PHF5A; PITPNA; PMP22; PNPLA6; POLR2A; POU3F3; POU3F4; POU4F1; PPARGC1A; PPP3CA; PRDM10; PRDM12; PRPF4; PRSS16.
FOXN1 controls expression of PTMA; RAB11A; RBM24; RFX4; RGL1; RNF43; RNF6; RO60; RPL41; RPRD2; RSBN1; SALL1; SAXO4; SDCBP2; SENP2; SF3B1; SFN; SH3BP5L; SIK1; SIRPA; SIX1; SKIDA1; SLC20A1; SLC25A4; SLC25A40.
FOXN1 controls expression of SLC30A7; SLC35E1; SLITRK5; SNCB; SND1; SNX9; SOX3; SPRY2; SREK1; SRRM3; SSB; STAG2; STC2; STT3B; SUMO1; SUPT16H; SYNJ1; SYT4; TAC1; TAF5; TBC1D32; TBX3; TBX6; TFAP4; THRA.
FOXN1 controls expression of TMEM203; TMEM86A; TOB1; TOB2; TOMM40; TOP1; TRIB1; TSC22D3; UBR5; UCHL5; VAX1; VEZF1; VIS1; WNK2; WNT1; WNT3; WNT9B; YTHDF2; ZBTB11; ZBTB12; ZBTB18; ZBTB37; ZBTB4; ZC3H10; ZCCHC9.
FOXN1 controls expression of ZEB2; ZNF362; ZNF385A; ZNF524; ZNF644; ZNF768.
FOXN1 has its expression controlled by BACH1; FOXA1; FOXA2; FOXF2; FOXJ2; JUN; MAZ; NFE2L2; POU2F1; TCF3; TEAD1; TFCP2.